abca12
Homo sapiens, Harmonizome dataset GeneRIF Biological Term Annotations

ATP-binding cassette, sub-family A (ABC1), member 12. The membrane-associated protein encoded by this gene is a member of the superfamily of ATP-binding cassette (ABC) transporters. ABC proteins transport various molecules across extra- and intracellular membranes. ABC genes are divided into seven distinct subfamilies (ABC1, MDR/TAP, MRP, ALD, OABP, GCN20, and White). This encoded protein is a member of the ABC1 subfamily, which is the only major ABC subfamily found exclusively in multicellular eukaryotes. Alternative splicing of this gene results in multiple transcript variants. [provided by RefSeq, Jul 2008] (NCBI Entrez Gene Database, 26154)

Set type: biological term
Association: gene-biological term associations from literature-supported statements describing functions of genes
Measurement: association by literature curation

Genes (4):
- PPARD (peroxisome proliferator activated receptor delta)
- VEGFA (vascular endothelial growth factor A)
- ABCA12 (ATP binding cassette subfamily A member 12)
- AKT1 (AKT serine/threonine kinase 1)
